SCLC-22H
Homo sapiens, Harmonizome dataset Klijn et al., Nat. Biotechnol., 2015 Cell Line Gene Expression Profiles

disease: carcinoma, small cell (Cell Line Ontology, CLO_0008973)

Set type: cell line
Association: gene-cell line associations by differential expression of gene across cell lines
Measurement: gene expression by RNA-seq

High expression (1537):
CEL, KCNK7, MYL5, SDF4, B3GALT6, PGAM2, PDE6B, SPAG17, TNFRSF18, GGACT, STK25, CRIPAK, POP1, ADPRHL1, ZXDC, MVB12B, EIF4A2, CPLX1, MTCH1, ATG9A, TMEM198, TMEM129, DYNLT1, RALGDS, U2AF2,
PODXL2, POLR2H, C10orf95-AS1, LENG8, ASPNAT, GPRIN1, ATP5ME, TXNRD3, TSSK2, RFC4, CAMK2N2, UQCC2, ELAVL1, UVSSA, C1QTNF3, SCNN1D, BCAT2, CCDC154, ZFAND2B, SPTBN5, CDKN1C, NELFA, LENG9, MPG, RNPS1,
SYTL3, CERS4, KLHDC3, SMPD3, KATNB1, CUTA, KCNIP2, DOC2A, DGCR2, NSG1, MYC, NICOL1, PCGF3, FAM86EP, CKB, ARHGAP33, PDE2A, UBE2J2, SLC41A3, FARSB, MLST8, TUBB2B, LYSMD2, FBXL15, MAPK8IP1,
RNF187, CTBP1, SH3BP2, CNBP, WHR1, SCG5, ZSCAN16-AS1, AKT1, ESS2, RPL35A, NELFE, PSMG4, ALDH4A1, EIF2A, C14orf93, C10orf95, TMEM222, TMEM175, C1QTNF3-AMACR, RUBCN, INSRR, CCDC28B, RFX1, INPP5J, CAMK2B,
AKR1A1, FAAP100, GREP1, ANKRD13B, ARL6, CCDC40, DXO, CLCN2, UQCC6, GLRX5, TSC2, JAG2, CAPN10, MARK4, NCBP2AS2, PDZD7, MYL6B, AMACR, LOC100630918, DUSP8, RABL6, GRK4, STK32C, BCS1L, FBXO45,
GNAZ, CTRL, FOXO6, WDR25, SLC68A1, ZNF76, ZIC2, SLC38A12, EEF1E1, EXOC3L1, CDH24, LOC283335, PISD, PRELID3A, DMAC1, TSNARE1, SLC49A3, LOC100506990, CTBP1-AS, ASRGL1, MPC1, DISP2, ECSIT, RGS12, MAPK8,
C6orf89, TPRA1, ADCY5, NTHL1, HSD11B2, TUBA1A, PWWP2B, FUT1, EIF2B5, BMF, BCR, STX1A, ABRACL, KCNIP2-AS1, RRP1, CTU2, ABCB6, FANCE, BRSK2, MBIP, MRPL14, RBFOX3, RUVBL1, LZTS3, CYBA,
FUZ, PPIL1, TMEM132A, ZNF407, ATP2C1, ATP6V1A, RN7SL2, LAGE3P1, ABCA2, LOC220729, RNF8, NARF, PACS2, GCHFR, DIPK1B, NDUFB4, PLEKHJ1, BRD2, ZNF598, ARHGEF4, ANKRD34A, RAB26, PICK1, WRNIP1, MED25,
CABP7, XXYLT1, CARMIL3, STK36, POLR3K, KLHL41, FAM131A, HDAC5, PIK3R2, MAP6D1, SKIC2, ZNF74, DUS1L, INPPL1, POLN, XPO5, BDH1, PAQR4, TNK2, PPP1R10, PARP6, CCDC78, ZBTB42, KAT2A, TBC1D24,
MAST1, RAB3A, LOC284837, CD320, PCCA, RPL30, ASIC1, CALM1, SYT7, ZNF639, BRD3, RUNDC3A, CDIP1, DNAJB5, ERI3, TBCCD1, MIR4695, RETREG2, PLPP6, MAPK13, SLC29A1, DPP3, ATG4D, GPR146, PPA1,
BTRC, BRD3OS, HEXD, ZNF488, ZSCAN9, POLR2I, YEATS2, ASS1, TNFRSF25, SCAMP5, RPS6KL1, POMT2, SRCIN1, ECE2, COCH, INHBE, HES6, KIAA2013, COPS7B, LARGE2, INO80E, RIOK1, SBK1, CPLANE2, SLC25A29,
LOC100289361, ULK3, VARS1, SLC75A1, POLL, AP4M1, EHMT2, LYRM4, COQ10A, EIF4EBP1, NHLH1, LOC646903, LOC100506071, CUEDC2, MED27, EFCAB7, CAMKK1, DGKZ, TARDBP, ARVCF, GPT2, DNAJC12, SIAH2, IFT122, AGPAT4,
ZDHHC23, CBS, MAN1C1, NEURL1, GPANK1, BCKDHA, NPDC1, CASKIN1, SNRNP48, RAP1GAP, LSG1, GNAO1, FBXL22, TMEM150C, DCUN1D2, RASL11B, PAXIP1-DT, CACNA2D2, GMNN, RTN4R, INAFM2, ASNS, TMEM151B, DANCR, C12orf76,
JAM3, MYADML2, ZNF821, TLCD3B, TRAPPC9, MCF2L2, FBXW9, FAM167A, LRFN4, ARG2, MIR943, EEF1A2, ZMAT5, DAGLA, PHF8, PYCR1, SAMD1, TMCC2, SERGEF, ACAD9, NHERF2, PAM16, CASZ1, ATP6V0E2, RASD2,
ATG4B, ABLIM2, ZFAT, CTXN1, CCDC88C, DYNLT2B, PTOV1-AS1, PLXNA1, COX17, PHOSPHO2-KLHL23, BAIAP3, PRR7, NIPSNAP1, DDC, CNIH2, EXOC2, PARD6A, TMEM191A, ZACN, BICDL1, ATP6V0D1, GSE1, SSBP3, SNRPC, UNC13B,
PAIP2B, GLB1L2, SLIT1, ATP6V1G2, RTN2, DPCD, PNPLA7, FAM171A2, NRN1L, SLC25A22, WNK2, NUDT14, STRIP1, KMT5C, IL17RB, TMEM151A, SLC37A1, MXD4, PTP4A3, CDKAL1, PCK2, SLC25A25, TTYH1, SLC25A27, KLHL23,
LINC01003, PLCH2, SLC25A39, ESPN, SNAI3, RCC2, SAPCD2, JUND, KLC4, DDN, STAB1, TLL2, DNAL4, SMARCB1, HOXA-AS3, HAGH, GALR2, IPO13, PDE4DIP, CHRM4, HDAC2, TSPAN7, MAD1L1, AMN1, OGFOD3,
NDUFB11, TMEM121B, MRPL3, ATXN7L2, SMYD3, ATP2A3, GNG3, HNRNPA0, COX7C, TAF6L, TRIM39-RPP21, PDXP, C8orf82, EEFSEC, DNAJC19, C6orf136, MCM2, SSBP2, ANKRD23, SLC17A7, PARD6G-AS1, EFNA3, TMPRSS6, MUC6, MIF-AS1,
TMOD2, SURF2, CAMKK2, MRPS34, CHCHD6, TUBG1, MATCAP1, PHOSPHO2, SENP2, DLL4, CNNM3, H2AZ1, LSM4, SNRNP25, DRC1, LOC100508329, GPR62, SYTL1, RPP21, MANEAL, NSMF, CDC34, EEF1E1-BLOC1S5, RXRB, FAM53B,
MIF, ABCF3, GDPD1, APOL4, METAP1, LOC100130705, ALG3, COQ8A, SPTB, SAYSD1, RAB40C, MVD, ACSF2, MYO7A, TRIM36, ARL9, TOR2A, SHISAL2B, RPS10-NUDT3, DNAJC18, AKAP8L, STMN1, SLC33A2, MORN4, NAPB,
PKD1, RPN1, FRMD3, CHRNA5, DDX11, CHRNA3, TUBA8, ATXN7L3B, CACNB3, SPEN-AS1, TIGD3, SLBP, MDH1B, INF2, NIPAL3, TUBA4A, CSNK2B, B4GALT2, KLC2, FAM229B, CYB5A, SLC25A19, NDUFB6, KIF3A, SGTA,
MACROD1, LOC145837, MTA1, PALD1, DPP7, PSD, HSPBAP1, SLC43A1, ZNF184, NEURL1B, KCNH2, OSBP2, STK40, PKN1, TIMM13, DOK4, TFCP2L1, RNF44, PPP2R5D, PACRGL, NECAB3, PFN2, AACS, STK11IP, FBXO21,
ROBO3, UNC13A, PXYLP1, SPATA2L, COX7A2, MCCC1, TBC1D10A, GLS2, C1QTNF12, KDM1B, SUZ12P1, ANKS1A, TFDP1, LOC100506207, SRPK1, ZFYVE28, SLC66A2, LMTK1, VAV2, HTT, CSNK1G2, ATP6V0B, SRP14, CDK10, SLC7A1,
FARS2, AGPAT1, B4GALNT4, FAXC, GEMIN8P4, RUNDC3B, DPF1, FYTTD1, MRPL42, CNNM2, ETV7, UQCRQ, NUDT3, KIRREL3, SPIRE2, DCTN2, ST7-OT3, LSM7, CIRBP-AS1, CDH26, SVIP, ADGRL1, ZNF324B, GALT, RAB6B,
ATP1A3, CELF3, CCDC87, SEMA4C, SYP, PPIP5K1, MFAP2, PHPT1, ACTL6A, TFDP2, LRRC75B, CLBA1, GFOD2, SRPK3, EME2, MICOS13, MACROH2A1, HAUS3, MIR922, ZBTB22, NABP2, ACYP1, SLC19A1, H1-10, HCN3,
RBBP8, LRRC24, ECI1, THTPA, TUBB2A, IFI30, MED12L, MYPOP, CCNP, ANKZF1, MAFG-AS1, DLGAP3, SH2D5, MAEA, ELOA-AS1, VPS8, SIRT4, RRAGD, TRIM27, BOD1, DTNB, AGAP3, EIF4EBP3, EEF2, PAFAH1B3,
PIPOX, ACAA2, EFHC1, CHRD, FAM219B, CNNM4, UCP3, SRM, EXOSC5, MBD4, MTMR4, RABGGTA, ZBTB40, RASL10B, LFNG, MXI1, DCXR, ANO9, SLC25A4, FMC1, SMKR1, LETM1, S100A5, AARS2, GATD1,
SNHG10, MMP11, CHRNB2, SERP1, RGS16, PRR19, TFEB, LOC150776, OPRL1, ITPK1, DVL3, CMSS1, ATXN7L1, SLC46A1, MTCL3, GNL1, EFCAB12, SIMC1, TXNL4A, FAM120A2P, FAM222A, METTL26, YPEL1, ZMYND19, STK16,
P4HTM, FAM13A, CACNA1A, NDUFB10, CAVIN4, TMEM145, DHRS7, CBFA2T2, TMEFF1, THAP4, RIMKLA, ODAD4, LRRC37B, NAA40, QTRT1, SNPH, MEN1, WHRN, NMD3, BRICD5, NSF, GDF11, BAHCC1, SAXO2, PACC1,
IRAK1BP1, GRPEL2, TMEM80, ATG3, LRRC45, PRSS53, CHAD, ZNF358, WDR24, CA14, YWHAH, KCNH3, USP2, ST7, PLEKHB1, USP3-AS1, MIAT, NME3, CHAC1, NPC1L1, PDCD10, PIGQ, MAPT, MIR1227, ANAPC11,
SPSB3, TRAF3, SOX12, MTURN, CLTCL1, UBE3D, TACC3, MVK, MCF2L, XRCC5, THAP8, MARCHF9, DHPS, NSMCE3, ELOB, FOXK2, PIGS, CDK20, HSP90AB1, PKD1P1, ACLY, MESP1, ATF4, ICA1, SPPL2B,
FANCF, PHGDH, KLF13, PAGR1, COX6A1, DDX49, LRRC20, FLRT1, MBD3, RTN3, RPL24, KYAT1, STX2, THBS3, NCDN, VWA5B2, FAM13A-AS1, PC, PIDD1, KLF16, NAT14, SMPDL3B, DAXX, CCDC149, UCKL1,
ABCC10, MICAL2, LOC730098, CACNA1I, GOLGA2P7, FNDC5, SDHAF1, GPD1, UNC5B, NME1-NME2, ZNF580, SEC11C, TUBGCP4, PGF, ULK1, ZNF48, LPCAT4, PBX3, SIAH1, SRPRB, ARB2A, DHX36, SYN1, GCDH, SYBU,
ATP6V1F, THYN1, NUBP2, UCP2, PLLP, COX5A, CHN2, PELI3, RELL2, AUTS2, TRMT10C, UMPS, COPS9, GKAP1, YBX1, WDR5B, SPATA33, SHMT2, LOC642423, GABPB1-AS1, INKA2, HSF2, PLEKHH3, ZDHHC8, USP3,
DENND11, THOC5, PUS3, LOC100653137, SARM1, ZNF581, SNORD36A, SPTBN2, LONRF1, CDH23, MAP1LC3A, HS6ST1, MRPL2, ILKAP, THAP7-AS1, TRIM9, SCAMP1, TNK2-AS1, HSPA8, EPB41L4A, GBA2, THOC6, ACAT2, ABCA3, MFSD6,
WDR35, GTPBP2, LOC100506985, CDC37L1, TCP10L, PLA2G4B, PDCD2, SARS1, SPHK2, POLR2K, MNS1, GNG4, SYT11, GABPB1-IT1, GPBP1L1, SOCS7, CLCN4, CABLES2, KCTD17, SMIM8, MAGEF1, TRAF7, WDR53, AKT2, FEM1A,
DHCR7, MAML3, MARS1, MRPL34, RPRD1A, SCLY, TM2D3, SNAP47, ADARB1, DIP2C, PTPRU, LOC100653247, TBC1D16, ERO1B, MASP2, ILF3-DT, MEA1, LOC100294145, RPS10, MAK, C20orf144, KDM1A, STXBP5L, CFAP36, RCOR2,
MIR2277, ANKRD24, SCAPER, POLR1C, DLL3, CTIF, TRAF3IP2, SDHAF4, FER1L5, MADD, CFAP157, C19orf48P, ACVR2A, SMIM13, BOLA3-DT, PPM1L, TTC14, ARRDC1, CPT1C, RSPH4A, TXNDC16, MEAF6, DBN1, ITPR3, TBPL1,
CEBPG, LEKR1, MYLK3, CDK18, DPH2, COX14, RASA4B, LDB3, WDR18, ELL3, VPS52, SLC18B1, SCG2, ENTR1, CFAP61, TMEM38A, PIERCE2, CMIP, PTPN3, RASA4, SMIM29, SLC37A4, MEGF11, E2F1, BPHL,
KIF5A, FABP6, NOTUM, MIR3934, ZSCAN16, LRPAP1, CSNK1E, MEX3A, SYT2, CACFD1, RPS19, CIAO2B, C17orf75, C18orf32, MPND, RPLP0, KHK, CROCCP2, THAP7, SV2A, STRA13, PTTG1, FCGRT, MACROH2A2, ABCF1,
THRA, MIR9-3HG, B9D1, MIER2, RPS23, MED28, MAD2L2, ZNF205, PDE8B, HSPA2, PEX6, SLC8A2, SLC25A10, TSPYL4, CEP131, SEPT5-GP1BB, RASIP1, SEZ6L2, B3GAT2, FAM184A, RXYLT1, PLEKHH1, CCHCR1, CSTPP1, UBE2D3,
UBE2F-SCLY, CISD3, TRMT11, SEPTIN5, ZMYM2, BSN, PEG10, MRPS18A, ABCC5, VPS26B, SH3PXD2A, OSCP1, FBRSL1, IFT80, KLHL25, DNM1P35, NDUFA3, TMEM25, H2BC21, PPP6R1, ENKD1, SDHAF3, MAZ, LINC00652, PRMT1,
LOC100507577, NAPA, PFKM, H19, TRAP1, LOC399900, DNAJC6, MPV17L2, RPL37A, TAF11, TIMELESS, LOC100287042, PTOV1, REEP2, MORN3, CPE, SNRPA1, PRADC1, RAB40B, NHP2, LPIN1, KLHL8, ELAPOR2, PAN2, PRR3,
MIR4800, PIM1, KPTN, FLJ22184, RHOBTB3, ZSCAN2, INO80B, PTENP1, NAALADL1, TUBE1, ATP5IF1, SHANK3, COASY, PTPRS, ZNF512, TMEM53, RAB28, HMGN4, CMTR1, ATP5MK, UBXN11, SIL1, JPH4, PKIB, RFESD,
PDCD2L, IFT27, ARHGAP39, RPL22L1, ZNF692, ARL3, TMUB1, TBC1D1, HCG18, MOAP1, UBR7, COL2A1, STXBP1, CDK5R1, THEM6, RING1, SYNGAP1, RBM38, STRN4, RHOT2, TMEM63B, SLC39A3, SCARNA13, MIR3917, REPIN1,
CRABP2, TMEM169, PPP2R5B, HIRA, SLC9D1, NDUFS7, GRIK5, C19orf73, IQCB1, CDC5L, VASH1, AHDC1, TOP3B, F12, HADH, LOC729088, SPAG8, PRPH, B4GALT5, GSTM3, TMEM38B, RIMS3, LOC100507437, MCM3, NSD2,
TSEN54, ACE, LOC100505771, NKIRAS2, SLC35B2, LRRC34, DOCK3, CISD2, CEP83-DT, BCKDK, LDLRAD4, FBXO44, UNC79, CHN1, PIP4P1, FAN1, NDRG4, EPHX1, SMIM45, DYRK1B, RPS15A, ASTE1, PLIN5, BORCS8, MEST,
MAP3K13, REEP1, FBXO9, TRIM37, BTN3A3, KLHL24, ZNF485, LAMP3, NDUFS5, DUSP22, MLX, PJA1, PGS1, PREB, CCP110, APBB3, H1-10-AS1, CBY1, SEPTIN3, RPS6, CHMP7, NOLC1, SENP8, TIAM1, RACK1,
NEIL2, EMILIN2, TPRN, LOC100128416, H2BC11, KRT10-AS1, LCT, TMED3, MIR3911, ANKRD65, SEPTIN2, NAXD, IFT70B, ST6GAL1, GIT1, ARL2, RHPN1, HINFP, HCN2, NME2, PPP2R2D, CENPV, NOA1, C1QL3, PPP1R2,
LRRC14, LRP3, JMJD7-PLA2G4B, BRSK1, RPP40, KDM4B, TMEM44-AS1, LINC01128, SFI1, ATP13A2, PHF2, ODAD3, DCAF12, NUDT16, LAPTM4B, USP2-AS1, CISD1, FIG4, MRPL57, CCDC88B, GATAD2A, RBPJ, STAC2, BSCL2, CAMK2A,
GNMT, ENO3, ILF3, EVL, CAPN11, ATP6V1D, KLHL29, ROGDI, KIFC2, FAM227A, MSANTD3-TMEFF1, NEB, ING5, TMTC4, NDUFC2-KCTD14, MLLT6, CDKL3, PLEKHG5, TUBG2, MAMDC4, RAPGEF4, AGPAT2, KAT8, GDI1, KBTBD4,
TCN2, ARF5, GRAMD1A, MZT1, TMEM229B, MAPK8IP2, ZNF133, SF3B5, CIC, BICRAL, PARP16, ELOVL5, PSMA4, PCCB, NPM3, CIPC, MIPEPP3, KASH5, SNORA63, B4GALT3, MYNN, GTPBP1, CHST7, OPA1, TIAM2,
KLHL31, MGAT4B, MFAP4, LOC730101, CLASRP, RNF138, ADAM22, MIP, PRKAR1B, HERC2P10, HSD17B6, TBC1D22B, LRP8, MPI, NDUFAB1, NINL, KPNA1, SUGP2, LINC00847, PSMB10, ABT1, MTERF4, ALKBH1, GTF2H4, ELOA,
CORO7-PAM16, PLXNA2, PLEKHA1, NFKBIL1, APRT, MRPS15, TRAPPC13, RAP1GAP2, NPHP4, TFB1M, TP53I11, ANKRD6, ZNF8, GMDS, SSRP1, IVNS1ABP, LINC00663, IPO4, MTSS1, BOP1, TMEM258, PI4KA, LOC440300, BEST1, H1-2,
CABIN1, FAHD1, IDH2, LSM2, TMEM234, LOC100508782, ENDOG, WDR90, RNF32-DT, ATP6V0A1, FYN, SLC27A4, TCIRG1, GPC2, WRAP73, NELFB, UQCR10, ANKRD53, NCS1, ACAP3, FDFT1, MEF2B, ZBTB46, H2BC15, LDB1,
CRY1, ZNF516, PPP1R11, IGSF9, TUBA1B, LOC100506379, RGMB, MTHFD1, DCTN4, NOP14, ST6GALNAC4, LOC100287808, PEF1, TAF1C, RAC3, IPPK, ADGRV1, COXFA4L2, CCDC106, DCAF15, SNORD58B, MEX3B, ZFPM1, SLC25A6, RPL17-C18orf32,
ABCB9, RDH12, ELAPOR1, HERC2P2, GPHN, SNORD23, WDR19, EDF1, CNPPD1, SNED1, CBX6, MAP1A, TRPT1, ENOPH1, GMPR, METRNL, CCDC167, SLX9, DMPK, FKBPL, PDP2, DMAP1, ZNF275, OSBPL5, HLTF,
APEX1, TBC1D30, KIF21B, ZDHHC14, SMIM22, MYO19, PCTP, ACSS1, MRPS2, AP2A2, RNF41, TTC39A, ZNF775, BID, HECW2, RAB3B, INSIG1, IL12RB2, AK9, SORD, ARL15, CARS1, NRSN2, RNF168, STOML1,
STPG1, TOMM40L, LINC00957, PDF, HPDL, SMIM11, GEMIN2, BORCS8-MEF2B, PPAT, MRPL47, DPH7, EIF2B3, RNFT2, DUSP2, WIZ, URB1-DT, ABTB1, DOLPP1, NPTXR, C2CD2L, ATAT1, TBCC, RPUSD4, FLAD1, EXTL3,
TTC16, ALDH1B1, PI4KAP1, LRRC56, FGFR3, CTSF, ROCK1P1, MAP2K7, MTHFD2, MAD2L1, TBL1X, PFDN6, RBM20, WNT9A, PKLR, MFN1, TIMM8B, CIART, ZMIZ2, WDR5, ABHD12, KLHL2, CASC3, DTX3, ZNF250,
SNORD73A, GCSH, RPS29, FAM171B, OAZ1, RSL24D1, LOC100291105, TUBB, NDUFA7, CCNB1IP1, BYSL, ASIC3, TRIM54, RNF220, HCG25, PTK7, AKAP1, SPICE1, CHUK, RPL4, USP18, TBC1D7, HPSE, SNX4, ARL16,
ARMH1, TIMM44, RAB17, TRAPPC2L, CDK4, TMEM183A, ABR, GAA, UBE2R2, MIEN1, LAMTOR3, KIF1B

Low expression (93):
- SERTAD3 (SERTA domain containing 3)
- TMEM256-PLSCR3 (TMEM256-PLSCR3 readthrough (NMD candidate))
- TSLIG3C (tRNA splicing ligase complex subunit 3C)
- SERTAD1 (SERTA domain containing 1)
- SATL1 (spermidine/spermine N1-acetyl transferase like 1)
- MTM1 (myotubularin 1)
- WAPL (WAPL cohesin release factor)
- SLC25A23 (solute carrier family 25 member 23)
- PLSCR3 (phospholipid scramblase 3)
- MKLN1 (muskelin 1)
- WDR44 (WD repeat domain 44)
- VCPIP1 (valosin containing protein interacting protein 1)
- SP1 (Sp1 transcription factor)
- ALG10 (ALG10 alpha-1,2-glucosyltransferase)
- RNF216P1 (ring finger protein 216 pseudogene 1)
- VPS13B (vacuolar protein sorting 13 homolog B)
- EIF5B (eukaryotic translation initiation factor 5B)
- ISOC2 (isochorismatase domain containing 2)
- HIPK3 (homeodomain interacting protein kinase 3)
- HACL2 (2-hydroxyacyl-CoA lyase 2)
- GPR108 (G protein-coupled receptor 108)
- ADIPOR2 (adiponectin receptor 2)
- TMF1 (TATA element modulatory factor 1)
- YTHDF3 (YTH N6-methyladenosine RNA binding protein F3)
- MBTPS2 (membrane bound transcription factor peptidase, site 2)
- WDR82 (WD repeat domain 82)
- SAMD8 (sterile alpha motif domain containing 8)
- PHLDB3 (pleckstrin homology like domain family B member 3)
- OTUD6B (OTU deubiquitinase 6B)
- LTBP4 (latent transforming growth factor beta binding protein 4)
- FGF11 (fibroblast growth factor 11)
- PLEKHO2 (pleckstrin homology domain containing O2)
- ECD (ecdysoneless cell cycle regulator)
- MCFD2 (multiple coagulation factor deficiency 2, ER cargo receptor complex subunit)
- PP2D1 (protein phosphatase 2C like domain containing 1)
- TMEM256 (transmembrane protein 256)
- RAB5A (RAB5A, member RAS oncogene family)
- REEP6 (receptor accessory protein 6)
- ACAP1 (ArfGAP with coiled-coil, ankyrin repeat and PH domains 1)
- STRN (striatin)
- PITPNA (phosphatidylinositol transfer protein alpha)
- RAP2C (RAP2C, member of RAS oncogene family)
- ERI1 (exoribonuclease 1)
- PLEKHF1 (pleckstrin homology and FYVE domain containing 1)
- TRIP10 (thyroid hormone receptor interactor 10)
- SEC23A (SEC23 homolog A, COPII component)
- TNK1 (tyrosine kinase non receptor 1)
- RNF170 (ring finger protein 170)
- TMEM102 (transmembrane protein 102)
- KCTD11 (potassium channel tetramerization domain containing 11)
- SLC35F5 (solute carrier family 35 member F5)
- C22orf46P (chromosome 22 open reading frame 46, pseudogene)
- RAB11FIP2 (RAB11 family interacting protein 2)
- SPIN4 (spindlin family member 4)
- AMMECR1L (AMMECR1 like)
- NPHP3 (nephrocystin 3)
- ATF7 (activating transcription factor 7)
- FEZ2 (fasciculation and elongation protein zeta 2)
- NCOA3 (nuclear receptor coactivator 3)
- ASMTL (acetylserotonin O-methyltransferase like)
- STX8 (syntaxin 8)
- EFCAB14-AS1 (EFCAB14 antisense RNA 1)
- TIPE1 (TNF alpha induced protein 8 like 1)
- LINC00999 (long independently transcribed non-coding RNA 999)
- TMPPE (transmembrane protein with metallophosphoesterase domain)
- GALNT4 (polypeptide N-acetylgalactosaminyltransferase 4)
- ACTR3 (actin related protein 3)
- SLC8B1 (solute carrier family 8 member B1)
- MICB (MHC class I polypeptide-related sequence B)
- THUMPD3 (THUMP domain 3 tRNA guanosine methyltransferase)
- EHBP1L1 (EH domain binding protein 1 like 1)
- BPNT2 (3'(2'), 5'-bisphosphate nucleotidase 2)
- GPR157 (G protein-coupled receptor 157)
- RNY5 (RNA, Ro60-associated Y5)
- PRX (periaxin)
- SECISBP2L (SECIS binding protein 2 like)
- TNRC18 (trinucleotide repeat containing 18)
- RNF185 (ring finger protein 185)
- TBC1D5 (TBC1 domain family member 5)
- SEC24C (SEC24 homolog C, COPII component)
- UNC50 (unc-50 inner nuclear membrane RNA binding protein)
- LOC728975
- ETHE1 (ETHE1 persulfide dioxygenase)
- DCLRE1C (DNA cross-link repair 1C)
- STYX (serine/threonine/tyrosine interacting protein)
- GOLT1B (golgi transport 1B)
- SMG6 (SMG6 nonsense mediated mRNA decay factor)
- PLIN3 (perilipin 3)
- PCOLCE (procollagen C-endopeptidase enhancer)
- MAP3K2 (mitogen-activated protein kinase kinase kinase 2)
- NME6 (NME/NM23 nucleoside diphosphate kinase 6)
- CDC73 (cell division cycle 73)
- CLIC1 (CLIC family member 1)
